TMBIM1
Homo sapiens, miEAA, miRTarBase mature

microRNAs (2):
- hsa-miR-193b-3p
- hsa-miR-124-3p
